positive regulation of penile erection
Rattus norvegicus, Gene Ontology annotations

Any process that increases the rate, frequency or extent of penile erection. Penile erection is the hardening, enlarging and rising of the penis which often occurs in the sexually aroused male and enables sexual intercourse. Achieved by increased inflow of blood into the vessels of erectile tissue, and decreased outflow.

Identifier: GO:0060406
Parent terms: is a positive regulation of multicellular organismal process; is a regulation of penile erection; is a positive regulation of reproductive process
Regulates: positively regulates penile erection
Aspect: biological process
Evidence codes: IDA direct assay; IEA electronic annotation; IMP mutant phenotype

Genes annotated directly (11):
- Ptgdr (prostaglandin D2 receptor): involved in, IDA PMID:18047485; IEA
- Shh (sonic hedgehog signaling molecule): involved in, IMP PMID:12533405
- Drd4 (dopamine receptor D4): involved in, IDA PMID:15814200
- Oxt (oxytocin/neurophysin I prepropeptide): involved in, IDA PMID:18671741
- Vip (vasoactive intestinal peptide): involved in, IDA PMID:21166748
- Ednrb (endothelin receptor type B): involved in, IMP PMID:19884966
- Ar (androgen receptor): involved in, IMP PMID:21315100
- Oxtr (oxytocin receptor): involved in, IMP PMID:18469843
- P2ry2 (purinergic receptor P2Y2): involved in, IDA PMID:19303093
- P2ry1 (purinergic receptor P2Y1): involved in, IDA PMID:19303093
- Ptgdrl1 (prostaglandin D2 receptor-like 1): involved in, IDA PMID:18047485; IEA
